# Thromboembolic stroke

Organism: Homo sapiens
Source: Human Phenotype Ontology gene annotations

A cerebrovascular accident (stroke) that occurs because of thromboembolism.

Genes with this phenotype in their diseases (78):
- KCNA5 (potassium voltage-gated channel subfamily A member 5): Hereditary atrial fibrillation (ORPHA:334, occasional)
- GATA6 (GATA binding protein 6): Hereditary atrial fibrillation (ORPHA:334, occasional)
- PLN (phospholamban): Familial isolated dilated cardiomyopathy (ORPHA:154, occasional)
- TNNI3 (troponin I3, cardiac type): Familial isolated dilated cardiomyopathy (ORPHA:154, occasional)
- PPCS (phosphopantothenoylcysteine synthetase): Familial isolated dilated cardiomyopathy (ORPHA:154, occasional)
- LMNA (lamin A/C): Familial isolated dilated cardiomyopathy (ORPHA:154, occasional)
- VEZF1 (vascular endothelial zinc finger 1): Familial isolated dilated cardiomyopathy (ORPHA:154, occasional)
- PSEN1 (presenilin 1): Familial isolated dilated cardiomyopathy (ORPHA:154, occasional)
- MYL4 (myosin light chain 4): Hereditary atrial fibrillation (ORPHA:334, occasional)
- LMOD2 (leiomodin 2): Familial isolated dilated cardiomyopathy (ORPHA:154, occasional)
- CSRP3 (cysteine and glycine rich protein 3): Familial isolated dilated cardiomyopathy (ORPHA:154, occasional)
- GJA5 (gap junction protein alpha 5): Hereditary atrial fibrillation (ORPHA:334, occasional)
- PRDM16 (PR/SET domain 16): Familial isolated dilated cardiomyopathy (ORPHA:154, occasional)
- MYH7 (myosin heavy chain 7): Familial isolated dilated cardiomyopathy (ORPHA:154, occasional)
- GATA5 (GATA binding protein 5): Hereditary atrial fibrillation (ORPHA:334, occasional)
- PSEN2 (presenilin 2): Familial isolated dilated cardiomyopathy (ORPHA:154, occasional)
- GATAD1 (GATA zinc finger domain containing 1): Familial isolated dilated cardiomyopathy (ORPHA:154, occasional)
- KCNE2 (potassium voltage-gated channel subfamily E regulatory subunit 2): Hereditary atrial fibrillation (ORPHA:334, occasional)
- TMPO (thymopoietin): Familial isolated dilated cardiomyopathy (ORPHA:154, occasional)
- TTN (titin): Hereditary atrial fibrillation (ORPHA:334, occasional); Familial isolated dilated cardiomyopathy (ORPHA:154, occasional)
- TNNT2 (troponin T2, cardiac type): Familial isolated dilated cardiomyopathy (ORPHA:154, occasional)
- SCN2B (sodium voltage-gated channel beta subunit 2): Hereditary atrial fibrillation (ORPHA:334, occasional)
- MTHFR (methylenetetrahydrofolate reductase): Homocystinuria due to methylene tetrahydrofolate reductase deficiency (ORPHA:395, occasional)
- FHL2 (four and a half LIM domains 2): Familial isolated dilated cardiomyopathy (ORPHA:154, occasional)
- DOLK (dolichol kinase): Familial isolated dilated cardiomyopathy (ORPHA:154, occasional)
- KCNJ3 (potassium inwardly rectifying channel subfamily J member 3): Hereditary atrial fibrillation (ORPHA:334, occasional)
- KCNJ5 (potassium inwardly rectifying channel subfamily J member 5): Hereditary atrial fibrillation (ORPHA:334, occasional)
- RPL3L (ribosomal protein L3 like): Familial isolated dilated cardiomyopathy (ORPHA:154, occasional)
- VCL (vinculin): Familial isolated dilated cardiomyopathy (ORPHA:154, occasional)
- ABCC9 (ATP binding cassette subfamily C member 9): Hereditary atrial fibrillation (ORPHA:334, occasional); Familial isolated dilated cardiomyopathy (ORPHA:154, occasional)
- RAF1 (Raf-1 proto-oncogene, serine/threonine kinase): Familial isolated dilated cardiomyopathy (ORPHA:154, occasional)
- MYPN (myopalladin): Familial isolated dilated cardiomyopathy (ORPHA:154, occasional)
- KCNE1 (potassium voltage-gated channel subfamily E regulatory subunit 1): Hereditary atrial fibrillation (ORPHA:334, occasional)
- FLNC (filamin C): Familial isolated dilated cardiomyopathy (ORPHA:154, occasional)
- DES (desmin): Familial isolated dilated cardiomyopathy (ORPHA:154, occasional)
- ACTN2 (actinin alpha 2): Familial isolated dilated cardiomyopathy (ORPHA:154, occasional)
- SGCD (sarcoglycan delta): Familial isolated dilated cardiomyopathy (ORPHA:154, occasional)
- KCNJ2 (potassium inwardly rectifying channel subfamily J member 2): Hereditary atrial fibrillation (ORPHA:334, occasional)
- NKX2-5 (NK2 homeobox 5): Hereditary atrial fibrillation (ORPHA:334, occasional)
- JPH2 (junctophilin 2): Familial isolated dilated cardiomyopathy (ORPHA:154, occasional)
- LAMA4 (laminin subunit alpha 4): Familial isolated dilated cardiomyopathy (ORPHA:154, occasional)
- ADA2 (adenosine deaminase 2): Sneddon syndrome (ORPHA:820, very frequent)
- DSP (desmoplakin): Familial isolated dilated cardiomyopathy (ORPHA:154, occasional)
- NPPA (natriuretic peptide A): Hereditary atrial fibrillation (ORPHA:334, occasional)
- ACTC1 (actin alpha cardiac muscle 1): Familial isolated dilated cardiomyopathy (ORPHA:154, occasional)
- DMD (dystrophin): Familial isolated dilated cardiomyopathy (ORPHA:154, occasional)
- TCAP (titin-cap): Familial isolated dilated cardiomyopathy (ORPHA:154, occasional)
- CRYAB (crystallin alpha B): Familial isolated dilated cardiomyopathy (ORPHA:154, occasional)
- SCN5A (sodium voltage-gated channel alpha subunit 5): Hereditary atrial fibrillation (ORPHA:334, occasional); Familial isolated dilated cardiomyopathy (ORPHA:154, occasional)
- BAG3 (BAG cochaperone 3): Familial isolated dilated cardiomyopathy (ORPHA:154, occasional)
- ANKRD1 (ankyrin repeat domain 1): Familial isolated dilated cardiomyopathy (ORPHA:154, occasional)
- TNNC1 (troponin C1, slow skeletal and cardiac type): Familial isolated dilated cardiomyopathy (ORPHA:154, occasional)
- KCNQ1 (potassium voltage-gated channel subfamily Q member 1): Hereditary atrial fibrillation (ORPHA:334, occasional); atrial fibrillation, familial, 3 (OMIM:607554, 11/16)
- GATA4 (GATA binding protein 4): Hereditary atrial fibrillation (ORPHA:334, occasional)
- NRAP (nebulin related anchoring protein): Familial isolated dilated cardiomyopathy (ORPHA:154, occasional)
- NUP155 (nucleoporin 155): Hereditary atrial fibrillation (ORPHA:334, occasional)
- LDB3 (LIM domain binding 3): Familial isolated dilated cardiomyopathy (ORPHA:154, occasional)
- GET3 (guided entry of tail-anchored proteins factor 3, ATPase): Familial isolated dilated cardiomyopathy (ORPHA:154, occasional)
- FKTN (fukutin): Familial isolated dilated cardiomyopathy (ORPHA:154, occasional)
- MAN2B2 (mannosidase alpha class 2B member 2): Congenital disorder of glycosylation, type 1EE (OMIM:621140, 1/1)
- TPM1 (tropomyosin 1): Familial isolated dilated cardiomyopathy (ORPHA:154, occasional)
- MYBPC3 (myosin binding protein C3): Familial isolated dilated cardiomyopathy (ORPHA:154, occasional)
- HAND2 (heart and neural crest derivatives expressed 2): Familial isolated dilated cardiomyopathy (ORPHA:154, occasional)
- TAFAZZIN (tafazzin, phospholipid-lysophospholipid transacylase): Familial isolated dilated cardiomyopathy (ORPHA:154, occasional)
- NEXN (nexilin F-actin binding protein): Familial isolated dilated cardiomyopathy (ORPHA:154, occasional)
- NKX2-6 (NK2 homeobox 6): Hereditary atrial fibrillation (ORPHA:334, occasional)
- BAG5 (BAG cochaperone 5): Familial isolated dilated cardiomyopathy (ORPHA:154, occasional)
- SCN1B (sodium voltage-gated channel beta subunit 1): Hereditary atrial fibrillation (ORPHA:334, occasional)
- RBM20 (RNA binding motif protein 20): Familial isolated dilated cardiomyopathy (ORPHA:154, occasional)
- MYH6 (myosin heavy chain 6): Familial isolated dilated cardiomyopathy (ORPHA:154, occasional)
- SCN3B (sodium voltage-gated channel beta subunit 3): Hereditary atrial fibrillation (ORPHA:334, occasional)
- DSG2 (desmoglein 2): Familial isolated dilated cardiomyopathy (ORPHA:154, occasional)
- TXNRD2 (thioredoxin reductase 2): Familial isolated dilated cardiomyopathy (ORPHA:154, occasional)
- CAP2 (cyclase associated actin cytoskeleton regulatory protein 2): Familial isolated dilated cardiomyopathy (ORPHA:154, occasional)
- PITX2 (paired like homeodomain 2): Hereditary atrial fibrillation (ORPHA:334, occasional)
- SCN4B (sodium voltage-gated channel beta subunit 4): Hereditary atrial fibrillation (ORPHA:334, occasional)
- SDHA (succinate dehydrogenase complex flavoprotein subunit A): Familial isolated dilated cardiomyopathy (ORPHA:154, occasional)
- TAF1A (TATA-box binding protein associated factor, RNA polymerase I subunit A): Familial isolated dilated cardiomyopathy (ORPHA:154, occasional)

Identifier: HP:0001727
Parent terms: is a Thromboembolism
